Disease: immunodeficiency 26
Species: Danio rerio
Database: Alliance of Genome Resources disease annotations
Description: A severe combined immunodeficiency characterized by virtually absent peripheral B and T cells but normal numbers of NK cells, complete block in B-cell differentiation, and a defect in slow repair of DNA double-strand breaks in fibroblasts, that has material basis in homozygous or compound heterozygous mutation in the PRKDC gene on chromosome 8q11.21.
Identifier: DOID:0111961
Synonyms: IMD26; immunodeficiency 26 with or without neurologic abnormalities; PRKDC-related condition; SCID due to DNA-PKcs deficiency; severe combined immunodeficiency due to DNA-PKcs deficiency
Parent terms: is a autosomal recessive disease; is a severe combined immunodeficiency; is a Neurologic Manifestations
Evidence codes: IEA electronic annotation

Associated genes (1):
- prkdc (protein kinase, DNA-activated, catalytic subunit): implicated via orthology, IEA based on PRKDC (Hsa)
